POU3F2
Homo sapiens, Harmonizome dataset ChEA Transcription Factor Targets

POU class 3 homeobox 2. This gene encodes a member of the POU-III class of neural transcription factors. The encoded protein is involved in neuronal differentiation and enhances the activation of corticotropin-releasing hormone regulated genes. Overexpression of this protein is associated with an increase in the proliferation of melanoma cells. [provided by RefSeq, Mar 2012] (NCBI Entrez Gene Database, 5454)

Link: http://www.ncbi.nlm.nih.gov/gene/5454
Set type: transcription factor
Association: target gene-transcription factor associations from low-throughput or high-throughput transcription factor functional studies
Measurement: association by data aggregation

Genes (1562):
FABP2, MGAT4A, AP3B1, ZNF106, CSN2, CDK6, MACIR, ABCA10, GPR12, SLC30A9, OR10G7, NRG1, PSMC6, SEPSECS, HESX1, DNAJC1, BORA, ALG14, UCP1, MECOM, NR3C1, LIN28B, MAP2, OR2W3, OR5I1,
EPHB6, PPP3R2, TOR1AIP2, BMPER, SLC35G2, MANBA, COA1, RNF19A, TNFRSF19, TRPA1, CCDC50, ENPP5, CCDC91, INPP1, FBXO28, CEP57L1, LALBA, ITGB1, KRT33A, CDKN2C, KCNH7, CAST, HORMAD1, PREX2, OR4K17,
OR11H4, STK31, TMEFF1, OFCC1, CPEB4, PSMB2, TAAR2, WNT16, SYT4, CIMAP3, GSTCD, OR2K2, SPO11, KLHL2, ITSN2, SUV39H2, SMARCAD1, GGNBP2, TUT4, MBNL1, ANXA10, BMI1, GNAS, SNORA13, FSHR,
HDAC2, KLRC3, CCNB2, OR8H3, HMGB2, GOLGB1, FBXO8, PHF3, COMMD3, NOVA1, PTPN21, HRH4, OR10X1, MEF2C, WDFY3, CDKN2A, HOXD8, TMOD3, BCHE, USP45, PDLIM3, BAZ1A, RNF32, IPO11, PYHIN1,
MAS1L, FGFR1OP2, ZNF451, TMEM252, PIM1, PDE10A, RGS1, EPHA3, PTDSS1, CELF2, OR8J3, IRAK1BP1, JAZF1, CNTNAP2, TAS2R7, OR2B3, MYCT1, PCDHB10, GPR37, CA13, JRKL, ADAM9, HSPA2, NHLRC2, PTPRR,
ZC3H15, KLF14, GYPC, OR14C36, KCNB2, CTNNB1, CCDC172, GATB, SPART, LUC7L2, GSK3B, CD2AP, WBP11, ZNF488, USP10, DHX32, MLF1, PNMA2, ERAP2, EVI2B, CNTNAP5, MYLK2, AGR2, COG5, ST8SIA4,
SNX10, ERCC6L2, OR5K2, MET, ABLIM3, CRY1, DPP10, FHIP2A, GPR63, GLIPR1L1, ZZZ3, UFL1, TRPC6, PLAA, PIK3C2A, HIPK1, DYNC1LI2, CCNH, PLCB4, IRAK4, TFAP2B, B3GAT2, ATP6V1A, NR4A2, CDK8,
DGKE, CNTN5, SPATA7, CORIN, RAB3C, MEP1B, MNAT1, OR52D1, ZFHX4, ANKRD50, SENP6, LUM, TCP11L2, WDR64, OR14A16, CCDC14, CXXC4, NDST3, RGS12, PDGFD, ALDH8A1, RPE, MAD2L1, SLC4A4, DNM3,
SERTAD4, MIR561, NADK2, MBTD1, KLRK1, BATF, MPZL2, SGCE, PUM3, OPN5, RNF2, PAPPA, ETFRF1, LRRFIP2, PTPRO, SP3, C7, RHOBTB3, PHTF2, SELE, HEY2, DTNA, TRAPPC10, CFHR5, NKIRAS1,
CCDC112, MAP4K5, SLCO6A1, ABCA9, SCG2, ASPH, FSTL5, OR8J1, ANKS1B, ARPP21, CDH10, IL6ST, PRDM2, HNF4G, SUCNR1, TSPYL5, WARS2, CAND1, GRIN3A, EXOC6, UTP15, CPA3, ECT2, UBE2E3, CCDC178,
LMO4, REG1B, SEM1, P2RY14, PHLPP2, S100B, ADGRL2, CLEC2B, ARL15, IL9, ZNF337, NPAS2, EPGN, ADH1C, TFEC, GLRA3, PCDHB4, HBS1L, GPR65, UFM1, OR10R2, ARIH1, MATN3, AADACL2, NTS,
MMP26, SLTM, ZNF709, PPARGC1A, FERD3L, BANK1, RALA, GYS2, PDZRN4, ZSWIM2, SMC6, DCBLD2, KRIT1, TFB1M, TBX4, LUZP2, JKAMP, CLVS2, OR5AS1, ADAMTSL1, DRC8, DYRK2, RLN1, PRR16, CTSG,
FNBP1L, FAT4, ITGA8, MAB21L2, CRNKL1, PCNX4, IL5, MACC1, KCNV1, NRG4, GPR15, SREK1IP1, EXTL2, SON, PRKAA2, EGFLAM, ADAMTS20, DMD, OTOGL, WAC, CLASP2, ETV1, LRRIQ1, ADGRB3, ADGRF1,
NMU, RPAP2, ASXL2, SLC17A8, OCLN, ALS2, GABRA6, TRIM41, TMTC3, PTGER3, RAD17, RFX6, SMAD2, OXCT1, SERPINI2, ORC4, SPOP, RELCH, PPP4R3A, NPHP1, KLHL23, COL19A1, PIK3C3, CRIPT, MAB21L1,
ZC2HC1A, PCDH11Y, SETDB2, DBX2, MGAT4C, OR8U1, ICA1, OR8H2, ADH4, RNF6, CLCA3P, UBE2Q2, RXYLT1, HTN3, PCDHGA10, H2AC25, NFIB, UBE2K, TRPM8, PRDM10, CHST9, OR10A7, MTPN, FGD4, NT5C3A,
EYS, RGS5, KRTAP23-1, PLRG1, GPSM3, SYNE1, CEP85L, CH25H, DLX5, ARB2A, HTR1F, ABHD10, PLN, OR6N1, TMEM237, NEK10, TMEM182, HEATR5B, CASQ2, BRINP3, EPHA7, DCP2, PGLS, STON2, ZRANB1,
CD47, PTCD2, TEX55, LIPF, MIER1, OR5B3, ITGB8, PPP1CC, GAR1, EXOC5, SGO2, RGS13, AFM, GNAL, KLF5, BAAT, DNAH7, DKK1, NEBL, SPOCK3, FGG, SAMSN1, AMELY, OR4L1, ROCK1,
CISD2, PGAP4, OSGEPL1, LAMTOR3, CSN1S1, GFM1, VMO1, CHEK1, ODAM, PCDH10, SNX14, MIR370, IFNA21, EML1, PHYHIPL, CHODL, CLEC4E, CBLB, CEP15, CYB5R4, NPR3, PACRG, WASF1, HBE1, MYL1,
OR5AC2, CADM2, ARHGAP29, NAA16, F11, EMCN, MIR15B, TAS2R10, NDST4, PDP1, CPB2, NFYB, HSFY2, INVS, PLSCR2, SPRY1, MTERF1, PTPN22, GPSM2, CCP110, HNMT, GSDME, BLZF1, NNT, FZD1,
PCDHB2, IKZF3, PPP2R1B, OR6F1, UNC5D, ZMAT3, HFE, TMEM67, IMPG1, IL2, HYCC2, CAB39L, HBD, TMEM17, MNDA, DPH3, LRRN3, SNX3, TRIM68, LAMP5, ADAMDEC1, KLHL31, ARHGAP11A, KRT10, TMEM178A,
PUS7L, CD84, RB1, PON3, KLHL41, OR51E2, RXFP2, UGT2A1, STIM2, ZNF615, KLRG1, INPP4B, TBC1D23, PRKACB, AKAP12, GCG, SIAH1, ASIC5, ANO4, MAT2B, SLC7A1, TNNI3K, FGF7, GALNT3, CFAP36,
TOX, OR1S2, OR8H1, HNRNPA2B1, HDGFL1, CATSPERE, KBTBD8, ARRDC3, ADH1A, SH3GL2, CCNG1, DIS3, INTS13, MC4R, DNAJC12, GFI1, NUDT6, ABCA6, COLEC10, ABCB1, RERG, UGT8, PCDH9, OCIAD1, CACNB2,
KIN, KCTD8, MITF, HTN1, DNAJC3, OR4K14, BASP1, TSGA10, SLC60A2, SLITRK6, CLDN18, SLC26A7, COL3A1, COX17, ADAM21, KLHL1, SP4, OR9A2, PALS1, LIPJ, MPPED2, KRT26, OR52A5, POPDC1, OR10T2,
GIN1, H4C11, CDH8, PSMA8, ADRA1A, FOXJ2, GPR18, TESPA1, OR6C6, SPP1, B3GALNT2, IL6, FKBP5, DAPK1, XPC, OR5K4, CDH12, HSPA14, TMEM156, PEX2, MIPOL1, LYST, TMSB4Y, BBX, IL18R1,
EDNRB, SLIT2, H3C4, TTBK2, KITLG, MRTFB, ST6GAL2, PPA2, OR13C2, COL11A1, CXADR, PARPBP, POU2F1, ACSM6, XKR3, MCTP1, STXBP3, RNPC3, TPH2, ZBTB41, SLC17A3, KRTAP19-7, FGF20, PIBF1, MIR9-2,
NCOA1, OR52N2, PROKR2, HIF1A, CNGB3, FGL1, MTUS1, EIF4G3, CCDC66, SREK1, NDUFAF5, RASAL2, GALNT13, KLKB1, MED13L, LSAMP, ATG4C, PLAC8, ZNRF2, OR4N5, GDI2, STX19, MINDY3, OR52A4P, PPP1CB,
CP, DST, PLCL1, RFESD, CALB1, OCLM, ZNF397, AIMP1, HNRNPDL, PPP3CC, OR56B4, SGCG, ARID2, HMGN2P46, KCNN2, UTS2, IAPP, CACNA2D1, SLF1, DEFA5, MLIP, NOX3, VPS37A, ALDH1A2, MRPS30,
ATP5PF, OR5P2, P2RY12, BMPR1B, EPYC, GABRB1, LMAN1, OR2T10, OR8A1, RAB28, ADNP, GMPS, PERP, CCDC34, C2orf66, FPGT, IFRD1, KTN1, ZNF79, CBL, C6orf120, TEKT5, IMPG2, BACE2, EML5,
GBP7, ANKRD13C, TFAM, NEUROD6, PKIB, KCNMB4, LURAP1L, PCMTD1, BTBD9, MIR99AHG, MTTP, ZNF714, EYA1, NEXN, TAAR6, ETAA1, MTX2, DLAT, ITGB3BP, DHX57, TET2, PPP1R14C, TMEM140, KLB, TSG101,
PSMG1, OR5V1, GALNT1, LEPR, PRPF39, GABRG1, WNK1, CD36, TAF15, EMC7, CFH, TMED5, UTRN, KLHL32, BTBD3, DENND4C, SGCB, RIPPLY2, LRRTM4, GABRA2, WDR49, OR2B6, RICTOR, AMPH, DENND1B,
FUT9, LSM6, SLC38A6, CLRN3, RAP2A, OR9K2, KRTAP19-2, CCDC7, ADAM2, GAPT, ACKR4, CCNA2, AHR, CREB5, SLCO1B3, RARB, ATF2, CIBAR1, HIVEP2, KRT20, PDE4DIP, ADTRP, AGPAT4, MIR1-2, PLD5,
ZC3H11D, GMNN, IL7, CEP162, F13B, ESM1, DCN, GPRC5D, LIAS, GOLIM4, PRKAR1A, TRAM1L1, HTR1A, CETN3, CARD6, TRIM55, BIRC3, ELF2, DIP2C, BDP1, ENPP2, NALCN, SNRK, GUCY1B1, NEO1,
NR2E3, ATP2B1, DCDC1, PPP1R3A, OLFM3, MMRN1, GNG2, KLHL5, OPRM1, OR6K6, OR5M9, OR13F1, ADGRG7, SNCA, THBS4, CA8, LXN, PMCH, NMBR, LONRF2, TGFBR2, MYF5, LGR4, XRN1, RAD23B,
DYRK1A, PGK2, SKIC8, MYO3A, SACK1B, INSM2, HECTD2, TRIM2, FRMD6, SULT1B1, RUNX1T1, CABS1, RGS6, KLRC1, TNPO1, SLC2A12, OR10H4, RNASE9, SLC26A3, REL, OR52E8, PPP1R1C, ZBTB1, RNF180, LRRC7,
OR14K1, VCAN, SLITRK3, IRX1, KLHL24, NUMB, TAPT1, HS2ST1, ARSB, BICD1, ECM2, SLC13A1, TRAT1, FOXP2, RGS18, SOD2, TAAR8, PLEKHA8P1, SCG3, MAN1A1, VPS29, MAP3K7CL, IFNA8, QRSL1, SYNJ1,
PCED1B, SPTA1, TRHR, SAMD4A, SCN3A, TMX4, SPAG6, MRPS18C, TMEM38B, OR1C1, TFPI, GPR22, NGEF, SLC35B3, JCHAIN, BMP5, ZFYVE9, CC2D2B, CAMK2D, DCAF10, TWF1, PKD2, GTPBP10, GNRH1, PIEZO2,
MAPK8, RAP2B, OGN, ITK, OR2T33, OR4C11, FBXW7, AMY2B, CA1, SLC4A10, NLGN1, RPL31, CASP5, CLRN1, CSNK1A1L, TMPRSS11F, VCPIP1, TRDMT1, PIGK, ZEB2, ATP2A2, EVA1A, OR8B12, LMBRD2, MICAL2,
ROBO1, BTG4, COIL, FABP4, ALB, PHC1, ABCA5, COX18, LCP1, NUDT3, SMC4, NARS1, ADAM10, MIB1, LIN7A, TCIM, GABRA1, THAP1, TRPS1, ATP13A4, SEC24D, ZNF639, CER1, OR4K5, FBXL5,
ASPN, MCTP2, OLIG3, DAOA, DIP2A, OR6M1, NUP153, PCDHB3, CHL1, CCDC89, MMS22L, ITPRID1, RNF24, KRT28, FTMT, ATXN7L1, KLRC4, NMD3, PTN, CAMSAP2, SHROOM3, ANKRA2, VPS45, INSL6, AREL1,
PLAAT1, NRP1, ADCY10, KCTD9, PEG10, L3MBTL4, RFPL4B, KCNJ2, MND1, STXBP5, CNOT2, PKIA, NBEA, TNFSF11, GPM6A, P4HA1, SOX5, STYX, TYR, REEP3, MIR7-1, GNRHR, EEF1E1, ADH1B, SEC61A1,
PM20D2, CHORDC1, KIF23, MATCAP2, CREM, SPRR2F, ANKRD13C-DT, LOC440742, TRAFD1, GULP1, OPA1, OR5J2, SLC25A27, RHAG, SMR3A, ROS1, SMARCE1, INTU, COL1A2, GFRAL, POU6F1, FOXP1, RAB3IP, CCNC, SLC16A7,
TASOR, IRX5, KIZ, SRSF12, PARM1, ABHD3, PCDHA11, PJA2, PROK1, AFTPH, GRM1, TOM1, SLC6A15, SULF1, SEMA3A, ELAVL2, GTF2B, KCNC2, TAS2R20, RELN, OR10J3, LCE2D, ANGPTL3, DNAAF2, EXOSC8,
SLC39A9, GPR75, QTMAN, DAB2IP, SLC7A11, IARS2, MBNL2, PTPRC, PCSK1, IER3IP1, PCDH15, CEP112, TAOK3, TAF2, FHL5, PARD3B, HAO1, CALCRL, FKBP7, RABGAP1L, AGL, HERC5, AKR1C3, AKT3, CHD2,
TAS2R9, COMMD10, TMPO, PIK3C2G, LONRF1, AKIRIN2, CDC42BPA, CDKN2B, OR4K2, FBXL20, MLLT3, TMEFF2, NEUROD4, ZHX1, METTL15, TLE1, PLAC4, TAAR9, CYTIP, ABCA3, GANC, SULT1C3, ELMO1, USP8, R3HDM1,
EGLN1, TMPRSS11D, MEOX2, PLEKHA1, KHDRBS2, IBSP, CADPS2, MAP2K5, UBE2D3, KLF9, C18orf54, ARHGAP24, OR8K3, OPRPN, ANGPTL1, MTUS2, AGXT2, LRRC49, DIRC1, SLAIN1, SOS2, IL15, PLAG1, MPLKIP, OR52N4,
FOXA1, CKS2, MSTN, SERPINB2, RNLS, SPICE1, JAKMIP2, ATM, GRIK2, ANKEF1, LPAR6, CRYGB, OR10Q1, POU1F1, APPL1, GAS2, NDUFAF4, DYNC1LI1, PEX1, CPO, NUP54, GCLM, ADH6, STXBP5L, AHI1,
A4GNT, ALCAM, SLC35A1, STX16, AFG1L, RIMS2, TM4SF18, EAF2, NXPH1, MYO6, PCSK2, OR11H6, SAV1, LAMA2, NCAPG2, OR4E2, OR4K1, OR10G4, MIR17, GOLT1B, NRXN1, PLSCR4, DCUN1D5, OR6C70, PPARG,
TSC22D2, EVI2A, OR13C3, DCPH1, DLC1, MANEA, FAM13C, STMN2, CDH9, RNF38, TMED3, WNT8B, SERPINI1, SCN4A, MS4A7, AKAP9, SPTSSB, DNAJC25, GPR171, NIPAL1, VPS54, NECTIN3, UBXN4, FGF14, CLDN8,
PAG1, CCL23, DNAAF4, PELO, CRLS1, DCAF4L2, H3C10, IFT57, ARHGAP32, COL5A2, RNF146, NCAPG, MTCL1, MMP13, ERI2, MCPH1, GJA10, OR8K5, OR8I2, WASF3, TMPRSS11B, FANCL, TAS2R16, SYT1, ATXN1,
FHL2, CABCOCO1, ZNF281, OR5D18, FAP, PDCD6IP, SEMA3D, RORB, DTWD2, RSBN1, ARFIP1, CCDC181, ABCD2, ESR2, EREG, PSKH2, GJB7, UBR3, CEP44, LRP1B, EIF4G2, OR51F2, CFHR4, GSKIP, KLRF1,
EPB41L4A, HBP1, SPAM1, KIF2A, DNAJC13, DIPK2A, OR2F2, BBS7, OR2L13, UBA3, CCDC81, CNTN1, DUS4L, NIPBL, POTEA, DMTF1, TPR, FANCI, AP1AR, TMF1, SLITRK5, RCBTB1, FBXO30, DNAH9, UBTD2,
UBE3A, SSH2, MAPK8IP1, SNTG1, DIXDC1, KLF12, TCF12, BCO2, FASTKD1, ING1, ATAD1, CRKL, KCND2, FAM217B, GPC5, BMX, RUNDC3B, TRPC7, BET1, PHIP, PDE1A, DNAJB14, NEK7, ZNF438, WWC2,
KLHL28, RFX3, STX7, RAB14, CRISP3, RNF217, SST, OR14I1, COL10A1, SLC30A8, ZNF678, HOMER1, ZPLD1, HELLS, ATOH7, BZW2, JAK2, CSMD3, UBE2U, LHX8, IGSF11, FGB, SOX6, CSDE1, ANTXR2,
LCE1A, RTN4, INTS2, DYNAP, OR2W1, ABRAXAS2, CCDC102B, GRID2, CEP170, PITX2, EEF1AKMT1, ACVR1C, GRIA2, POT1, DNAH12, MOXD1, ATF7IP, RNF43, ATP13A3, POSTN, KRR1, PSMA2, ZNF592, KLHL20, HTR2B,
NETO1, CHD9, FN1, KRTAP19-6, NAALADL2, OR5T2, DNAJC10, LMOD3, CCDC88C, CPB1, OGFOD1, OMD, TTC6, SRPK2, SPRR2D, MACROH2A2, RPRM, KIAA0825, MTREX, DCAF6, DERA, YBX3, SYNE2, IGF2BP3, CFHR3,
PDHA2, TTC39C, ARK2N, EMC2, SDCBP, KRT24, OR2T8, KIAA1958, LSM14A, IRS2, PPP3R1, ADAMTS1, OR6K2, MKX, ZNF804A, SCHIP1, OR51S1, KRTAP20-2, CCDC82, AMD1, PURG, ZNF599, MSMO1, MIR181A1, CBLL1,
EFCAB3, SOCS4, H2BC12, CEP76, SOWAHC, DSG1, DARS2, CSPP1, NAV3, ANGPT1, OR13G1, H2BC4, MTHFD2L, TEX12, PCM1, XXYLT1, CLDN16, HTR4, C5orf22, LNPK, C7orf25, MMP7, SPDYA, KCNQ5, H4C12,
CCPG1, STAP1, MAF, SRY, TMEM65, CSNK1G3, DAB2, ANLN, CCNE2, PIK3CB, FNDC3A, LECT2, BEND6, MBIP, REG3A, OR5D14, KCNV2, COQ3, RAD54B, GOLGA1, GRM8, PCDHA12, RTKN2, ELAVL4, CTBS,
UBE2E2, PTPN13, AASDH, ZKSCAN8, STARD3NL, YTHDF3, FAM124A, IL7R, RAB11FIP2, SLC1A3, NIPSNAP3A, ITLN1, DNER, OR4C16, EBF3, OMG, PALLD, SOX2, TSHB, HMGA2, LHCGR, OR5T3, BHLHE22, TAS2R50, ZC3H6,
SRD5A2, SULT6B1, MUCL1, SACS, DNAJC24, AKAP7, WASL, ZDHHC6, MAP4, OR4C15, SPCS3, HBB, FABP7, OR8G1, ZNF365, MAPK10, OR5H2, PF4, FARS2, IFI27L2, NPVF, OR51Q1, ICA1L, RANBP2, IFNA1,
PRKD3, DOCK8-AS1, ANXA1, DPM1, CTTNBP2, SLC25A36, PFN2, SI, CEP290, ANXA5, SLC7A2, ADAM22, TAB2, PCDHA3, POLG2, MEF2A, RGL1, DYNLT5, CARTPT, INTS14, TXN, KCNJ3, CGGBP1, ANKRD49, ATP11B,
COBLL1, TAC1, PRMT6, G2E3, PTGS2, DIAPH3, ING3, AFP, OR13C8, OR52A1, VNN2, TWIST1, MME, UCK2, B4GALT6, SYCP1, ASB5, ELP4, MSANTD3, SAMD7, TDP2, COMMD2, SCGN, SPINK6, SLC10A4,
CHRM2, PLA2G4A, CSN3, GPATCH2, POU4F2, PDC, RRH, APC, RGS2, CSRNP3, TBL1Y, IFNA2
